RECURRENT MDD X SEX INTERACTION
Homo sapiens, Enrichr library GWAS Catalog 2025

Set type: genes mapped to variants associated with a trait
Resource: https://www.ebi.ac.uk/gwas

Genes (12):
- SLC6A7 (solute carrier family 6 member 7)
- GYPA (glycophorin A (MNS blood group))
- RPRM (reprimo, TP53 dependent G2 arrest mediator homolog)
- KCNE4 (potassium voltage-gated channel subfamily E regulatory subunit 4)
- SGCG (sarcoglycan gamma)
- ARL6IP6 (ARF like GTPase 6 interacting protein 6)
- DNAH11 (dynein axonemal heavy chain 11)
- SCG2 (secretogranin II)
- CERS6 (ceramide synthase 6)
- TBX15 (T-box transcription factor 15)
- SPAG17 (sperm associated antigen 17)
- KCTD12 (potassium channel tetramerization domain containing 12)
